Gene list: PMC3564262-msb201274-s2.xls-Fig1 Changed Genes RNAPII-down 4H
Species: Homo sapiens
Database: Enrichr library Rummagene signatures
Study: PMC3564262
Set type: gene sets mined from supplementary tables of open-access papers
Resource: https://rummagene.com/

Labelled down (122):
- TMEM200A (transmembrane protein 200A)
- RFC5 (replication factor C subunit 5)
- UTP14C (UTP14C small subunit processome component)
- DDT (D-dopachrome tautomerase)
- SLC4A9 (solute carrier family 4 member 9)
- NAIF1 (nuclear apoptosis inducing factor 1)
- METAP2 (methionyl aminopeptidase 2)
- GPSM3 (G protein signaling modulator 3)
- CCND1 (cyclin D1)
- VIL1 (villin 1)
- H2BC13 (H2B clustered histone 13)
- RARA (retinoic acid receptor alpha)
- FSCN3 (fascin actin-bundling protein 3)
- PTGDR2 (prostaglandin D2 receptor 2)
- MMP20 (matrix metallopeptidase 20)
- SLC16A9 (solute carrier family 16 member 9)
- LHFPL7 (LHFPL tetraspan subfamily member 7)
- EIF2A (eukaryotic translation initiation factor 2A)
- AK2 (adenylate kinase 2)
- POLD2 (DNA polymerase delta 2, accessory subunit)
- RBM28 (RNA binding motif protein 28)
- NPM1 (nucleophosmin 1)
- IARS1 (isoleucyl-tRNA synthetase 1)
- UTP14A (UTP14A small subunit processome component)
- HOXA11 (homeobox A11)
- RRP9 (ribosomal RNA processing 9, U3 small nucleolar RNA binding protein)
- NR2E3 (nuclear receptor subfamily 2 group E member 3)
- TSR1 (TSR1 ribosome maturation factor)
- ANXA3 (annexin A3)
- ARSI (arylsulfatase family member I)
- EPB41L1 (erythrocyte membrane protein band 4.1 like 1)
- RAN (RAN, member RAS oncogene family)
- PURG (purine rich element binding protein G)
- GTPBP4 (GTP binding protein 4)
- ANP32B (acidic nuclear phosphoprotein 32 family member B)
- IMP4 (IMP U3 small nucleolar ribonucleoprotein 4)
- PSMB11 (proteasome subunit beta 11)
- TRMT1 (tRNA methyltransferase 1)
- SLC19A1 (solute carrier family 19 member 1)
- SULT1C3 (sulfotransferase family 1C member 3)
- SNAPC4 (small nuclear RNA activating complex polypeptide 4)
- E2F8 (E2F transcription factor 8)
- GAL3ST2 (galactose-3-O-sulfotransferase 2)
- EPHA10 (EPH receptor A10)
- MB21D2 (Mab-21 domain containing 2)
- ZNF446 (zinc finger protein 446)
- SCD (stearoyl-CoA desaturase)
- POLD1 (DNA polymerase delta 1, catalytic subunit)
- DDX21 (DExD-box helicase 21)
- TAL2 (TAL bHLH transcription factor 2)
- CCNB1IP1 (cyclin B1 interacting protein 1)
- HAO2 (hydroxyacid oxidase 2)
- DDTL (D-dopachrome tautomerase like)
- CENPV (centromere protein V)
- PLB1 (phospholipase B1)
- SRF (serum response factor)
- MCM3 (minichromosome maintenance complex component 3)
- TROAP (trophinin associated protein)
- CDH24 (cadherin 24)
- RHOBTB3 (Rho related BTB domain containing 3)
- NOP58 (NOP58 ribonucleoprotein)
- POLR3K (RNA polymerase III subunit K)
- TRAF3IP2 (TRAF3 interacting protein 2)
- CYP4A11 (cytochrome P450 family 4 subfamily A member 11)
- IL38 (interleukin 38)
- RPSA2 (ribosomal protein SA 2)
- KLHDC7A (kelch domain containing 7A)
- RSL1D1 (ribosomal L1 domain containing 1)
- CRYBG2 (crystallin beta-gamma domain containing 2)
- GRWD1 (glutamate rich WD repeat containing 1)
- SEMA3B (semaphorin 3B)
- TXN2 (thioredoxin 2)
- RFESD (Rieske Fe-S domain containing)
- FTSJ1 (FtsJ RNA 2'-O-methyltransferase 1)
- MICB (MHC class I polypeptide-related sequence B)
- CSRP1 (cysteine and glycine rich protein 1)
- USP2 (ubiquitin specific peptidase 2)
- LIPG (lipase G, endothelial type)
- TRIM16L (tripartite motif containing 16 like (pseudogene))
- CBR1 (carbonyl reductase 1)
- KRTCAP3 (keratinocyte associated protein 3)
- LAMB3 (laminin subunit beta 3)
- SLBP (stem-loop histone mRNA binding protein)
- GK2 (glycerol kinase 2)
- TCAP (titin-cap)
- LAMA3 (laminin subunit alpha 3)
- KCNJ14 (potassium inwardly rectifying channel subfamily J member 14)
- TRIM16 (tripartite motif containing 16)
- PHOSPHO1 (phosphoethanolamine/phosphocholine phosphatase 1)
- PIDD1 (p53-induced death domain protein 1)
- MRM1 (mitochondrial rRNA methyltransferase 1)
- PBDC1 (polysaccharide biosynthesis domain containing 1)
- CYP4A22 (cytochrome P450 family 4 subfamily A member 22)
- SUMO3 (small ubiquitin like modifier 3)
- AEBP1 (AE binding protein 1)
- PROZ (protein Z, vitamin K dependent plasma glycoprotein)
- WDR43 (WD repeat domain 43)
- HCRTR1 (hypocretin receptor 1)
- MORC4 (MORC family CW-type zinc finger 4)
- MICA (MHC class I polypeptide-related sequence A)
- RPSA (ribosomal protein SA)
- TFAP4 (transcription factor AP-4)
- SULT1C4 (sulfotransferase family 1C member 4)
- TNFRSF13C (TNF receptor superfamily member 13C)
- METRNL (meteorin like, glial cell differentiation regulator)
- CDC45 (cell division cycle 45)
- FGD3 (FYVE, RhoGEF and PH domain containing 3)
- FIGNL1 (fidgetin like 1)
- PPRC1 (PPARG related coactivator 1)
- NOP56 (NOP56 ribonucleoprotein)
- RPL5 (ribosomal protein L5)
- THEMIS2 (thymocyte selection associated family member 2)
- SRSF1 (serine and arginine rich splicing factor 1)
- HACL2 (2-hydroxyacyl-CoA lyase 2)
- ZNF239 (zinc finger protein 239)
- FOSL1 (FOS like 1, AP-1 transcription factor subunit)
- CARD14 (caspase recruitment domain family member 14)
- EFNB2 (ephrin B2)
- RBP4 (retinol binding protein 4)
- PLEKHG4 (pleckstrin homology and RhoGEF domain containing G4)
- GRK6 (G protein-coupled receptor kinase 6)
- CLDN2 (claudin 2)
